# MMS19 (MMS19 cytosolic iron-sulfur assembly component)

Organism: Homo sapiens
Source: RegNetwork

Targets (4):
- ESR1 (estrogen receptor 1)
- ESR2 (estrogen receptor 2)
- GTF2H1 (general transcription factor IIH subunit 1)
- NCOA3 (nuclear receptor coactivator 3)
